Organism: Homo sapiens
Source: miEAA, NPInter mature

microRNAs (1):
hsa-miR-129-5p

microRNA set: HIF1A-AS2
